GO term: establishment of T cell polarity
Species: Rattus norvegicus
Database: Gene Ontology annotations
Description: The directed orientation of T cell signaling molecules and associated membrane rafts towards a chemokine gradient or a contact point with antigen presenting cell.
Identifier: GO:0001768
Synonyms: establishment of T lymphocyte polarity; establishment of T-cell polarity; establishment of T-lymphocyte polarity; T cell polarization; T lymphocyte polarization; T-cell polarization
Parent terms: is a establishment of lymphocyte polarity; part of T cell activation
Aspect: biological process
Evidence codes: IEA electronic annotation; ISO sequence orthology

Genes annotated directly (4):
- Cyp26b1 (cytochrome P450, family 26, subfamily b, polypeptide 1): acts upstream of or within, ISO
- Crtam (cytotoxic and regulatory T cell molecule): involved in, IEA; ISO
- Dock2 (dedicator of cytokinesis 2): acts upstream of or within, ISO
- Myh9 (myosin, heavy chain 9): acts upstream of or within, ISO

Genes annotated directly: involved in, ISO (4):
- Ccl19 (C-C motif chemokine ligand 19)
- Ccl21 (C-C motif chemokine ligand 21)
- Scrib (scribble planar cell polarity protein)
- Traf3ip2 (Traf3 interacting protein 2)
